Organism: Dictyostelium discoideum
Source: Gene Ontology annotations
Aspect: biological process
Evidence codes: IBA biological aspect of ancestor

Genes annotated directly (3):
- nup133 (nucleoporin 133): involved in, IBA
- nup155 (nucleoporin 155): involved in, IBA
- rae1 (WD40 repeat-containing protein): involved in, IBA

Further genes annotated to more specific terms (6):
DDB_G0269502, DDB_G0272294, DDB_G0274915, DDB_G0284241, nup107, nup98

GO term: transcription-dependent tethering of RNA polymerase II gene DNA at nuclear periphery
The chromosome organization process in which the DNA sequence containing a gene transcribed by RNA polymerase II is maintained in a specific location at the nuclear periphery. In S. cerevisiae, this process involves cis-acting DNA sequences such as the TATA box and upstream activating sequence (UAS) elements, trans-acting transcriptional activators, and also the 3'-UTR of the transcript.
Identifier: GO:0000972
Parent terms: is a chromosome organization
Child terms with annotated genes: post-transcriptional tethering of RNA polymerase II gene DNA at nuclear periphery (6)
